Organism: Sus scrofa
Source: Gene Ontology annotations
Aspect: biological process
Evidence codes: IEA electronic annotation

Genes annotated directly (3):
- ERBB4 (erb-b2 receptor tyrosine kinase 4): involved in, IEA
- GATA4 (GATA binding protein 4): involved in, IEA
- YAP1 (Yes1 associated transcriptional regulator): involved in, IEA

GO term: cardiac muscle tissue regeneration
The regrowth of cardiac muscle tissue to repair injured or damaged muscle fibers in the postnatal stage.
Identifier: GO:0061026
Parent terms: is a tissue regeneration
